cytoskeleton-dependent cytokinesis
Rattus norvegicus, Gene Ontology annotations

A cytokinesis that involves the function of a set of proteins that are part of the microfilament or microtubule cytoskeleton.

Identifier: GO:0061640
Parent terms: is a cytokinesis
Child terms with annotated genes: mitotic cytokinesis (77); assembly of actomyosin apparatus involved in cytokinesis (8); meiotic cytokinesis (13); cleavage furrow formation (8); cleavage furrow ingression (2); contractile ring contraction (1); actomyosin contractile ring organization (8)
Aspect: biological process
Evidence codes: IBA biological aspect of ancestor; IEA electronic annotation; ISO sequence orthology

Genes annotated directly (3):
- Dctn3 (dynactin subunit 3): involved in, IEA; IBA; ISO
- Dctn3l1 (dynactin 3-like 1): involved in, IEA
- Ist1 (IST1 factor associated with ESCRT-III): involved in, IEA; ISO

Genes annotated directly: involved in, IBA (13):
Septin1 Septin10 Septin11 Septin12 Septin14 Septin2 Septin3 Septin4 Septin5 Septin6 Septin7 Septin8 Septin9

Further genes annotated to more specific terms (90):
Rock1 Cenpa Stx2 Chmp3 Plec Apc Arf1 Cit Cfl1 Zfyve26 Orc4 Unc119 Rbpms Rhoc Bbs4 Chmp2b Vps4a Rab35 Aurkb Zfyve19 Nusap1 Son Kif23 Ank3 Spire2
Myh10 Snx9 Sptbn1 Spast Chmp4b Spire1 Chmp7 Stambp Luzp1 Pdcd6ip Alkbh4 Chmp2a Rhob Incenp Vps4b Ube2m Kif20a Usp8 Birc5 Chmp1a Gulp1 Rtkn Fmn2 Spart Iqgap3
Efhc1 Rock2 Washc5 Shcbp1l Cul7 Snx18 Chmp1b Rhoa Actr2 Cenpv Washc1 Iqgap2 Plk1 Daxx Klhdc8b Mitd1 Cep55 Trim36 Rasa1 Mtmr4 Kif4a Actr3 Mtmr3 Jtb Mei1
Stmn1 Anln Racgap1 Arl3 Map9 Chmp6 Ckap2 Chmp5 Lzts2 Ect2 Snx33 LOC102551813 Cntrob Anlnl1 Chmp4c
